# TG(14:0/20:2n6/14:0)

Organism: Homo sapiens
Source: Harmonizome dataset HMDB Metabolites of Enzymes
Set type: metabolite
Association: protein-metabolite associations by manual literature curation
Measurement: association by literature curation

Genes (34):
APOA1, APOA4, APOA5, APOB, APOC3, APOE, CD36, CEL, CES1, CETP, CPT1A, CPT1B, CPT2, DGAT1, DGAT2, LIPA, LIPC, LIPE, LIPF, LIPG, LPL, MGLL, MOGAT1, MOGAT2, MOGAT3,
MTTP, P4HB, PLB1, PNLIP, PNLIPRP1, PNLIPRP2, PNPLA3, PNPLA4, SLC27A1

Link: http://www.hmdb.ca/metabolites/HMDB42571
